Gene list: Familial Hdl Deficiency
Species: Homo sapiens
Database: Harmonizome dataset DisGeNET Gene-Disease Associations
Link: https://www.disgenet.org/browser/0/1/0/C2931838
Set type: disease
Association: gene-disease associations curated from genetic association studies
Measurement: genetic association by data aggregation from genome-wide association and other genetic association studies

Genes (9):
ABCA1 ABCB6 APOA1 FH GPLD1 HEATR6 HSPG2 NIPSNAP3A NIPSNAP3B
